Organism: Homo sapiens
Source: Probes & Drugs

Targets (7):
- CASP3 (caspase 3): biochemical pActivity 6.13
- CASP6 (caspase 6): biochemical pActivity 5.91
- CASP7 (caspase 7): cellular pActivity 5.88
- CASP8 (caspase 8): biochemical pActivity 5.96
- CASP9 (caspase 9): biochemical pActivity 5.87
- MAP3K14 (mitogen-activated protein kinase kinase kinase 14): cellular pActivity 4.29
- TDP2 (tyrosyl-DNA phosphodiesterase 2): biochemical pActivity 4.6

Compound: Isoquinoline-1,3-dione
